GO term: olfactory nerve structural organization
Species: Mus musculus
Database: Gene Ontology annotations
Description: The process that contributes to the act of creating the structural organization of the oculomotor nerve. This process pertains to the physical shaping of a rudimentary structure. The olfactory nerve is a collection of sensory nerve rootlets that extend down from the olfactory bulb to the olfactory mucosa of the upper parts of the nasal cavity. This nerve conducts odor information to the brainstem.
Identifier: GO:0021629
Synonyms: olfactory nerve structural organisation
Parent terms: is a cranial nerve structural organization; part of olfactory nerve morphogenesis
Aspect: biological process
Evidence codes: IMP mutant phenotype

Genes annotated directly (1):
- Dmd (dystrophin, muscular dystrophy): acts upstream of or within, IMP (occurs in vomeronasal organ) PMID:18586242
